Organism: Homo sapiens
Source: MSigDB 2026.2.Hs, positional gene sets

Members (27):
ADGRB3, ADGRB3-DT, ADH5P4, EEF1B2P5, ENSG00000212229, ENSG00000285976, ENSG00000288712, ERVH-3, EYS, FKBP1C, GCNT1P4, HNRNPDP2, LGSN, LINC02549, NUFIP1P1, PHF3, PTP4A1, RNA5SP208, RNU6-280P, RNU7-66P, RPL7AP34, RPL9P18, SCAT8, SLC25A51P1, SPTLC1P3,
TMEM98P2, ZC3H11C

Gene set: chr6q12
Ensembl 116 genes in cytogenetic band chr6q12
Exact source: Ensembl 116 human gene annotation on the GRCh38.p14 reference chromosomes only.
